Organism: Mus musculus
Source: MSigDB 2026.2.Mm, Mammalian Phenotype Ontology

Members (7):
- Atg101 (autophagy related 101)
- Ccn2 (cellular communication network factor 2)
- Gyg1 (glycogenin 1)
- Hsd11b1 (hydroxysteroid 11-beta dehydrogenase 1)
- Mcrip1 (MAPK regulated corepressor interacting protein 1)
- Npc2 (NPC intracellular cholesterol transporter 2)
- Tmem38b (transmembrane protein 38B)

Set: MP_SMALL_ALVEOLAR_LAMELLAR_BODIES
decreased size of the specialized secretory organelles found in the cytoplasm of type II pneumocytes and involved in the synthesis, secretion, and reutilization of pulmonary surfactant
Exact source: MP:0010889
